Organism: Homo sapiens
Source: Harmonizome dataset TargetScan Predicted Conserved microRNA Targets
Set type: microRNA
Association: target gene-microRNA associations predicted using conserved miRNA seed sequences
Measurement: association by computational motif search

Genes (193):
SLF2, HFM1, MMAB, EZH1, LRATD1, VKORC1L1, DOK6, ZSCAN31, ZNF816, ZDHHC5, SEC22B, PPP6C, FOXJ3, NCBP2, POU2AF1, PRNP, ESR1, RBL2, ZNF596, ARHGAP26, CNOT4, GMNC, EMP2, MYCBP, QTRT2,
TBR1, RTKN2, TCF7, ZBTB39, CPD, ADAMTS17, AMFR, VCL, FAM151B, ARID1A, SCARA5, ACE2, RIC8B, STRADA, DAZL, ADAM19, BASP1, RTF1, ATG14, GID4, BMAL1, PPP1R3C, RERE, SOX21, SMARCD1,
RIMOC1, DAZ1, ERBB4, DAZ3, DAZ2, PSME3IP1, DAZ4, ETF1, FIGNL2, EIF4E, SLC16A14, AGO1, ZNF845, KLF13, UNC13B, USP34, APOLD1, SCG3, RAD9A, CNOT1, CELF1, AHCYL2, BCL9, PTPRD, LMNB2,
ARL3, RCC1, JAG1, PAFAH1B2, DLG3, ABL1, SLC39A14, SLC17A7, TNRC6B, TMEM95, SLC18A2, ZNF282, EVI2A, EML4, E2F6, AP3D1, AAR2, SCAI, DPYSL3, WAPL, IP6K1, RTN4RL1, UBP1, NOL4L, CAPN6,
ZNF28, SLC9A2, CSRNP2, GRIA1, GPR26, PAFAH1B1, H2BC21, UCK2, FAM107B, ADAMTS6, CES3, SF3B3, METAP2, SAR1B, RHOG, GABRA1, SPRY3, SLC8A1, PLPP3, LRATD2, TFAP2E, CUX1, RAB5C, BAHCC1, NLE1,
TRA2B, NCOA3, NAP1L1, VGLL3, DDX52, ADD3, NICN1, SOCS4, NREP, VMA12, VAMP2, ARPIN-AP3S2, AP3S2, NCMAP, NMT1, PPP1CB, SREBF1, PPFIA3, BNIP5, TAL1, ZBTB7A, ARID1B, ZC3H6, CHURC1, SAMD4B,
GNG2, STRA6, RBFOX2, UBA6, TNRC6C, NIT1, PRKAB2, ZBTB40, ZFHX4, NCDN, MASP1, MED1, SYT13, S1PR3, EXD2, CCDC142, RLIM, PLAGL2, IRS1, SETD7, FAM53C, SLC24A2, AGPS, GDF11, MBNL3,
KIF1B, PRKCE, MEX3A, PRKAA2, LDLRAD4, CBX5, VAPB, ZNF783, RAB3B, SCN3B, FBXO33, SEMA3E, CNOT6L, SLC22A3, APBA1, LGI2, ZNF805, PPARGC1B

Gene set: hsa-miR-4320
Link: http://www.targetscan.org/cgi-bin/targetscan/vert_70/targetscan.cgi?mirg=hsa-miR-4320
